# Stuart factor deficiency congenital

Organism: Homo sapiens
Source: Enrichr library Rare Diseases AutoRIF Gene Lists
Set type: genes associated with a disease
Resource: https://amp.pharm.mssm.edu/geneshot/

Genes (38):
ACE, APP, C4B, CA2, CD46, CHUK, CX3CL1, EFNB2, ERCC5, F10, F7, FAP, FER, GAA, GLA, GLI3, HLA-DRA, IGF1R, IGFBP3, INA, LAT, NEUROG3, NOTO, PIP, PNLIP,
RFX3, RFX4, RFX6, RPGRIP1L, SCT, TAT, TES, TFPI, TLE5, TTPA, VWF, WASL, XBP1
